diet induced life span variant WBPhenotype:0001837
Caenorhabditis elegans, WormEnrichr library Phenotypes WormBase 2018

Set type: genes associated with a phenotype

Genes (13):
- R12B2.6 (uncharacterized protein)
- sca-1 (Calcium-transporting ATPase)
- raga-1 (GTP-binding protein)
- daf-2 (Insulin-like receptor subunit beta;Protein kinase domain-containing protein;receptor protein-tyrosine kinase)
- flr-5
- R12B2.13 (uncharacterized protein)
- chc-1 (putative clathrin heavy chain 1)
- mdt-15 (Mediator of RNA polymerase II transcription subunit 15)
- unc-70 (Spectrin beta chain)
- let-711 (CCR4-NOT transcription complex subunit let-711)
- rict-1 (RICTOR_N domain-containing protein;Rapamycin-insensitive companion of mTOR domain-containing protein)
- fasn-1 (Fatty acid synthase)
- gpla-1 (Bursicon)
